# ZNF398 (zinc finger protein 398)

Organism: Homo sapiens
Source: ChEA3 tissue library, upper GI
Content: genes co-expressed with the factor in samples of this tissue

Co-expressed genes (300):
CCNB2P1, OR7E154P, LCE2B, RP11-196I18.3, CAV3, RSL24D1P8, SALL4P5, RP11-641C17.2, RP11-777F6.3, HOMER3, RP11-632K20.7, NAP1L1P3, WI2-89927D4.1, LRRK2, ASPA, ZNF385B, RP11-553N16.1, HS6ST2, SEC63P1, RPS7P5, CTC-260E6.9, RP11-686D22.3, UBQLN4, ANKS1A, ZNG1B,
CTD-2369P2.10, SOWAHC, PVRIG, POGK, GINS3, KHNYN, CT45A7, FKBP15, ROM1, CNPY1, CNTN2, GOLGA6L7, PDE6A, SRP72P2, LIX1L, CALHM1, SBDSP1, RP3-417G15.1, SUCLG2, RBP7, UNGP1, PRCD, GEMIN5, RP11-333E13.4, RP13-608F4.5,
SLC2A13, C5, RPL17P33, CRY1, GOLGA6L5P, CWC27, NUS1, OR13I1P, MAP3K7, KIF7, ALKBH6, ALG10B, RP11-169K16.8, MBNL2, DPH2, RIDA, TYW1B, PRKAA1, UFM1, PREPL, C9orf72, FOXP2, BIN3, ZNF649, COQ6,
CSTF2, LRP3, HERC2P3, CNIH1, PLEKHO2, SMYD2, KARS1, RFC1, ZNF594, CYP4F62P, AEBP2, RNF31, SNX27, COMMD10, WDR35, NEXN, SEMA5A, HRC, MESP2, PSMG1, SEMA4D, SPARCL1, FSD1L, TESK1, CCN1,
SCAI, AC074019.2, DNAJB9, XRCC3, ZNF514, OR7E29P, RCN2, SLC25A13, ARHGAP20, IQSEC2, TMEM98, RP11-415K20.1, MBTPS2, AASDH, PLAC9, ARSJ, JAK3, GALK1, SECISBP2L, AC104534.3, CEP135, EEF1B2P7, RPL9P2, NRBP2, SPARC,
NBL1, RP11-1277A3.2, NAP1L6P, LARP1, WDFY2, CYP20A1, VSTM4, PPP1CC, SPDYE1, CSDE1, FPGT, SLC7A6OS, RP4-583P15.15, RP11-408P14.1, LIG3, AC004381.6, TMEM140, PRMT8, PLPP5, AC007969.5, DIXDC1, ACVR1, LZTR1, INTS14, UBA3,
TOR1B, DMBT1L1, ZNF548, RP11-114G11.3, RTKN, AC073551.1, OSGIN2, B3GALNT1, RNF168, CH507-9B2.5, RP11-319C21.1, SEPTIN7P2, ECH1, SPON1, GTF2H2B, HEPH, RPL7AP15, CD83, HGSNAT, LSM12, TACR1, TMEM135, RAVER2, CTD-2375G15.1, PRDX3,
TUBG1P, NFYB, LZIC, METTL15P3, NPIPP1, FOXI2, CH507-152C13.4, RP11-192C21.1, MTND4P32, SGPP1, NBPF10, OSTM1, MBD2, GINS2, RAC1P1, RPL31P7, THSD7B, RP11-77G22.2, METTL15, GAPDHP2, CD72, SUMF1, RP11-136C24.3, STAM2, RNF14,
ENKD1, AMD1P3, TRIM26, EIF5A2P1, RDH8, BCL2, ERCC6L2, OMD, ZNF696, CIBAR1, PDLIM3, EID2, TPT1P1, GOLGA8UP, GPHN, THAP5P1, L1TD1, MAPRE3, NGF, AK4P1, FZD7, ITPR1, SPDYE4, KCTD10, ATP6AP2,
ZNRF1, PRPF6, MYPOP, PRPF38B, VEGFC, HNRNPA0, EVA1C, FAM20B, ANKRD35, KAT14, IGSF3, MED7, FOXRED2, NDUFAF7, PDZRN3, TMEM263, UXS1, PLXNA3, CEACAM22P, CDIPT, NCOR1, SLC5A6, PPIAL4G, MIER2, RP11-307P22.1,
ADRA2C, NCLN, B4GALT7, RP11-416H1.1, GNAI1, RP1-97D16.1, LOXHD1, ZFRP1, SIN3B, DCDC2B, RP11-814E24.1, GPRASP1, NIN, EIF2AK3, UBR3, CTC-232P5.4, FXR2, WDFY3, RPL23AP15, ST6GALNAC3, RIN3, TTC13, PALS1, PDILT, LIN7A,
CTIF, NRTN, USP8P1, RMDN1, PLEKHM2, BZW2, CLYBL, IRF2, NOTCH2P1, RLIG1, HMGXB4, ANTXR1, SMOC2, KLHL23, RCBTB2, RP5-1107A17.2, PRPF8, RP5-867C24.1, RP11-465B22.3, PHF12, ACTR10, ATP7A, ACTN3, DOT1L, RP11-388B24.4
